Organism: Homo sapiens
Source: DisGeNET, all sources
Class: Neoplastic Process

Score 0.3 or more (3):
- MLH1 (mutL homolog 1)
- MSH2 (mutS homolog 2)
- MSH6 (mutS homolog 6)

Score 0.1 to 0.3 (1):
FHIT

Score below 0.1, mostly text-mined (4):
- MRC1 (mannose receptor C-type 1)
- MUTYH (mutY DNA glycosylase)
- MYH1 (myosin heavy chain 1)
- PMS2 (PMS1 homolog 2, mismatch repair system component)

Disease: Torre-Muir syndrome
UMLS: C1321489
